Gene set: TG(22:4(7Z,10Z,13Z,16Z)/18:2(9Z,12Z)/18:3(9Z,12Z,15Z))
Species: Homo sapiens
Database: Harmonizome dataset HMDB Metabolites of Enzymes
Link: http://www.hmdb.ca/metabolites/HMDB54777
Set type: metabolite
Association: protein-metabolite associations by manual literature curation
Measurement: association by literature curation

Genes (34):
APOC3, CEL, CD36, CPT1A, P4HB, LPL, CETP, APOA4, CPT2, PLB1, DGAT2, MTTP, LIPA, MOGAT3, DGAT1, LIPE, APOE, APOB, LIPC, PNPLA4, CES1, SLC27A1, LIPF, PNLIPRP2, CPT1B,
MOGAT2, MOGAT1, APOA1, PNLIP, MGLL, LIPG, PNPLA3, APOA5, PNLIPRP1
